Gene set: lung
Species: Homo sapiens
Database: Harmonizome dataset Phosphosite Textmining Biological Term Annotations
Description: One of the usually paired compound saccular thoracic organs that constitute the basic respiratory organ of air-breathing vertebrates. (BRENDA Tissue and Enzyme Source Ontology, BTO_0000763)
Set type: biological term
Association: protein-biological term associations by occurrence of biological term in abstracts of publications describing phosphosite on protein
Measurement: association by text-mining

Genes (211):
MYC, PGK1, RPS6KA5, FHIT, RELA, RPS6KA1, KRT8, FOXO4, CLDN7, ECT2, CRKL, MET, TRAF3IP2, ACE, TSC2, MAPK8, ADRB2, CAV2, STK38L, CDKN1B, NPPA, NCOA3, NOS3, CDCA5, CDKN1A,
MRTFA, LATS2, CTNND1, GOLGA2, PAK1, PTK2, SRC, SQSTM1, MDM2, EIF4EBP1, PXN, CCDC6, JUN, GLP1R, MAPK9, PDPK1, TACSTD2, BAD, CLDN5, IFNAR2, BCR, NME1, PCYT1A, PRDX6, IRS1,
RALB, BIRC5, BRCA1, MAPK1, HNRNPL, NOS2, CHEK1, PHF20, RALBP1, PRKCZ, RAD17, MCM2, EIF2S1, NEK9, AQP5, YES1, SH3GL1, BCL2, ICAM1, NOS1, GSK3B, FOXO3, PRKCD, PDE5A, MAP2K1,
EZR, H2AX, APP, PLCG1, SHC1, H3C1, FOXO1, FLCN, ELAVL1, STAT1, IKBKB, SMC1A, MYLK, RPS6KB1, AP2M1, FLNA, RALA, BAX, MDM4, CAV1, ZFP36, NUCLEOLIN, LPCAT1, SMAD5, STAT6,
SGK1, CDK1, CREBBP, ATF2, RPS6, ANXA2, MINK1, LYN, SMAD3, MAP3K5, PML, ARAF, PECAM1, STAT3, MYL9, RDX, HMGN2, PTPN12, FYN, ACADVL, PLA2G4A, DOK2, MCL1, RARA, GRK5,
SRSF1, TGFBR1, HSF1, PIK3R1, LIME1, IL33R, MAPK3, PKDCC, PPP1R12A, XPA, LTA4H, CHEK2, STAT2, EGFR, STAT5A, CRK, ZBTB17, CHUK, MSN, RB1, ERBB2, SMAD2, BCAR1, ATF4, ACACB,
CDCP1, DMTN, CDCA8, FGF10, PTK2B, DLG1, WWOX, PARD6A, BMX, CCND1, TNS3, CTTN, NCF1, VASP, PTPN11, HCN2, TLK1, NFE2L2, DNM2, RAF1, ENAH, TEK, ATM, TBX21, EIF4G3,
CDC25C, CTBP1, SAMSN1, PRKAA2, ASCL1, CDK2, AKT1, ANKRD6, GSK3A, EIF4E, MAPT, MTOR, CREB1, PLD2, PRKAA1, HMGA1, CLDN1, MYL12B, DDX5, RAD9A, SMAD1, NFKBIA, RASSF1, POLDIP3, NKX2-1,
AKT1S1, CCNE1, HNRNPC, MAPK14, TJP1, ERBB3, CEBPB, BCL2L1, CTNNB1, ELK1, TP53
